Gene list: TG(22:1(13Z)/20:2n6/20:5(5Z,8Z,11Z,14Z,17Z))
Species: Homo sapiens
Database: Harmonizome dataset HMDB Metabolites of Enzymes
Link: http://www.hmdb.ca/metabolites/HMDB51710
Set type: metabolite
Association: protein-metabolite associations by manual literature curation
Measurement: association by literature curation

Genes (34):
- APOA1 (apolipoprotein A1)
- APOA4 (apolipoprotein A4)
- APOA5 (apolipoprotein A5)
- APOB (apolipoprotein B)
- APOC3 (apolipoprotein C3)
- APOE (apolipoprotein E)
- CD36 (CD36 molecule (CD36 blood group))
- CEL (carboxyl ester lipase)
- CES1 (carboxylesterase 1)
- CETP (cholesteryl ester transfer protein)
- CPT1A (carnitine palmitoyltransferase 1A)
- CPT1B (carnitine palmitoyltransferase 1B)
- CPT2 (carnitine palmitoyltransferase 2)
- DGAT1 (diacylglycerol O-acyltransferase 1)
- DGAT2 (diacylglycerol O-acyltransferase 2)
- LIPA (lipase A, lysosomal acid type)
- LIPC (lipase C, hepatic type)
- LIPE (lipase E, hormone sensitive type)
- LIPF (lipase F, gastric type)
- LIPG (lipase G, endothelial type)
- LPL (lipoprotein lipase)
- MGLL (monoglyceride lipase)
- MOGAT1 (monoacylglycerol O-acyltransferase 1)
- MOGAT2 (monoacylglycerol O-acyltransferase 2)
- MOGAT3 (monoacylglycerol O-acyltransferase 3)
- MTTP (microsomal triglyceride transfer protein)
- P4HB (prolyl 4-hydroxylase subunit beta)
- PLB1 (phospholipase B1)
- PNLIP (pancreatic lipase)
- PNLIPRP1 (pancreatic lipase related protein 1)
- PNLIPRP2 (pancreatic lipase related protein 2 (gene/pseudogene))
- PNPLA3 (patatin like domain 3, 1-acylglycerol-3-phosphate O-acyltransferase)
- PNPLA4 (patatin like domain 4, phospholipase and triacylglycerol lipase)
- SLC27A1 (solute carrier family 27 member 1)
